# abolished NLS binding

Organism: Schizosaccharomyces pombe
Source: PomBase single-locus phenotype annotations

A molecular function phenotype in which binding to a nuclear localization sequence (NLS) in a protein by a gene product (usually a protein) in a mutant does not occur. The affected gene product may be encoded by the mutated gene, or by a different gene.

Genes whose perturbation gives this phenotype (1):
- cut15 (karyopherin alpha Cut15): cut15-122 (amino_acid_mutation, Knockdown, Western blot assay) PMID:9740803

Identifier: FYPO:0007070
Synonyms: abolished nuclear localisation sequence binding; abolished nuclear localization sequence binding; abolished nuclear localization signal binding; NLS binding abolished
Parent terms: is a abnormal molecular function; is a binding phenotype
